Organism: Candida parapsilosis CDC317
Source: Gene Ontology annotations
Aspect: molecular function
Evidence codes: IEA electronic annotation

Genes annotated directly: enables, IEA (20):
- CPAR2_103140 (flavin-containing monooxygenase)
- ZWF1 (glucose-6-phosphate dehydrogenase)
- PRO2 (glutamate-5-semialdehyde dehydrogenase)
- TDH3 (glyceraldehyde-3-phosphate dehydrogenase (phosphorylating))
- CPAR2_207130 (flavin-containing monooxygenase)
- HPD1 (Hpd1p)
- GLR1 (glutathione-disulfide reductase)
- HOM6 (homoserine dehydrogenase)
- DFR1 (dihydrofolate reductase)
- GND1 (phosphogluconate dehydrogenase (decarboxylating))
- HOM2 (aspartate-semialdehyde dehydrogenase)
- CPAR2_103150 (flavin-containing monooxygenase)
- CPAR2_109770 (N,N-dimethylaniline monooxygenase)
- CPAR2_207090 (flavin-containing monooxygenase)
- CPAR2_207110 (flavin-containing monooxygenase)
- CPAR2_807180 (uncharacterized protein)
- OYE32 (Oye32p)
- CPAR2_207830 (uncharacterized protein)
- CPAR2_104940 (uncharacterized protein)
- CPAR2_207100 (flavin-containing monooxygenase)

Further genes annotated to more specific terms (1):
- ARG5,6 (bifunctional acetylglutamate kinase/N-acetyl-gamma-glutamyl-phosphate reductase)

GO term: NADP binding
Binding to nicotinamide-adenine dinucleotide phosphate, a coenzyme involved in many redox and biosynthetic reactions; binding may be to either the oxidized form, NADP+, or the reduced form, NADPH.
Identifier: GO:0050661
Synonyms: nicotinamide adenine dinucleotide phosphate binding
Parent terms: is a adenyl nucleotide binding
Child terms with annotated genes: NADP+ binding (1)
